GO term: transcription factor TFIIH core complex
Species: Candida albicans SC5314
Database: Gene Ontology annotations
Description: The 7 subunit core of TFIIH that is a part of either the general transcription factor holo-TFIIH or the nucleotide-excision repair factor 3 complex. In S. cerevisiae/humans the complex is composed of: Ssl2/XPB, Tfb1/p62, Tfb2/p52, Ssl1/p44, Tfb4/p34, Tfb5/p8 and Rad3/XPD.
Identifier: GO:0000439
Synonyms: core TFIIH complex; SSL2-core TFIIH complex
Parent terms: is a RNA polymerase II transcription regulator complex
Aspect: cellular component
Evidence codes: IBA biological aspect of ancestor

Genes annotated directly: part of, IBA (4):
CAALFM_CR05560WA CAALFM_C107280CA CAALFM_C600640CA CAALFM_C404120CA
